Organism: Homo sapiens
Source: Harmonizome dataset GO Biological Process Annotations 2015
Set type: biological process

Genes (7):
- PID1 (phosphotyrosine interaction domain containing 1)
- NR1D1 (nuclear receptor subfamily 1 group D member 1)
- INHBB (inhibin subunit beta B)
- FGB (fibrinogen beta chain)
- STAR (steroidogenic acute regulatory protein)
- EDN1 (endothelin 1)
- GCK (glucokinase)

Set: response to leptin
Any process that results in a change in state or activity of a cell or an organism (in terms of movement, secretion, enzyme production, gene expression, etc.) as a result of a leptin stimulus. Leptin is a hormone manufactured primarily in the adipocytes of white adipose tissue, and the level of circulating leptin is directly proportional to the total amount of fat in the body. It plays a key role in regulating energy intake and energy expenditure, including appetite and metabolism]. (Gene Ontology, GO_0044321)
Link: http://amigo.geneontology.org/amigo/term/GO:0044321
